Organism: Homo sapiens
Source: miEAA, NPInter mature

microRNAs (49):
- hsa-miR-1184
- hsa-miR-1207-3p
- hsa-miR-1251-5p
- hsa-miR-1283
- hsa-miR-129-1-3p
- hsa-miR-129-2-3p
- hsa-miR-134-5p
- hsa-miR-148b-3p
- hsa-miR-15b-3p
- hsa-miR-181a-2-3p
- hsa-miR-19a-3p
- hsa-miR-19b-1-5p
- hsa-miR-19b-2-5p
- hsa-miR-2052
- hsa-miR-23a-3p
- hsa-miR-23b-3p
- hsa-miR-300
- hsa-miR-3119
- hsa-miR-3140-3p
- hsa-miR-3143
- hsa-miR-3152-3p
- hsa-miR-3154
- hsa-miR-3168
- hsa-miR-3179
- hsa-miR-3182
- hsa-miR-335-3p
- hsa-miR-367-3p
- hsa-miR-381-3p
- hsa-miR-409-3p
- hsa-miR-424-3p
- hsa-miR-4252
- hsa-miR-4267
- hsa-miR-4281
- hsa-miR-4317
- hsa-miR-4318
- hsa-miR-450b-3p
- hsa-miR-501-3p
- hsa-miR-518a-3p
- hsa-miR-520d-3p
- hsa-miR-524-3p
- hsa-miR-527
- hsa-miR-548c-3p
- hsa-miR-570-3p
- hsa-miR-593-3p
- hsa-miR-655-3p
- hsa-miR-708-3p
- hsa-miR-744-3p
- hsa-miR-892a
- hsa-miR-943

microRNA set: KIAA1217
